Organism: Caenorhabditis elegans
Source: WormEnrichr library Coexpression Predicted GO Biological Process 2018
Set type: genes predicted for the term from their co-expression with genes already linked to it

Genes (31):
- act-2 (Actin-2)
- ani-1 (Anillin-like protein 1)
- ari-1.4 (Ariadne domain-containing protein;RBR-type E3 ubiquitin transferase)
- bub-3 (Mitotic checkpoint protein bub-3)
- cdk-1 (Cyclin-dependent kinase 1)
- cyk-4 (Rac GTPase-activating protein 1)
- dscc-1 (Sister chromatid cohesion protein DCC1)
- efl-1 (E2F/DP family winged-helix DNA-binding domain-containing protein)
- gpd-1 (Glyceraldehyde-3-phosphate dehydrogenase 1)
- hsr-9 (Protein hsr-9)
- icp-1 (Inner centromere protein ARK-binding domain-containing protein)
- isw-1 (Chromatin-remodeling complex ATPase chain isw-1)
- lin-54 (CRC domain-containing protein;Protein lin-54)
- mcm-10 (Protein MCM10 homolog)
- mcm-4 (DNA replication licensing factor mcm-4)
- nasp-2 (Tetratricopeptide SHNi-TPR domain-containing protein)
- npp-10 (Nuclear pore complex protein Nup98)
- npp-19 (Nucleoporin NUP35)
- pcn-1 (Proliferating cell nuclear antigen)
- pig-1 (Maternal embryonic leucine zipper kinase)
- plk-1 (Serine/threonine-protein kinase plk-1)
- pold-1 (DNA polymerase delta catalytic subunit)
- rad-51 (DNA repair protein RAD51 homolog)
- rfc-3 (Replication factor C subunit 3)
- rnr-1 (Ribonucleoside-diphosphate reductase large subunit)
- scc-1 (Sister chromatid cohesion protein 1)
- skp-1 (mammalian SKIP (Ski interacting protein) homolog)
- T19H12.2 (Acidic leucine-rich nuclear phosphoprotein 32-related protein 2)
- tim-1 (Protein timeless homolog)
- zen-4 (Kinesin-like protein)
- zwl-1 (Protein zwilch homolog)

Gene set: cellular protein complex assembly (GO:0043623)
